# glucose-6-phosphate isomerase activity

Organism: Sus scrofa
Source: Gene Ontology annotations
Aspect: molecular function
Evidence codes: IBA biological aspect of ancestor; IEA electronic annotation; ISS sequence or structural similarity

Catalysis of the reaction: alpha-D-glucose 6-phosphate = beta-D-fructose 6-phosphate.

Genes annotated directly (1):
- GPI (glucose-6-phosphate isomerase): enables, IEA; ISS; IBA

Identifier: GO:0004347
Parent terms: is a intramolecular oxidoreductase activity, interconverting aldoses and ketoses
